Organism: Xenopus laevis
Source: Alliance of Genome Resources disease annotations
Evidence codes: IEA electronic annotation

Associated genes (2):
- ush1c.L (USH1 protein network component harmonin L homeolog): implicated via orthology, IEA based on USH1C (Hsa)
- ush1c.S (USH1 protein network component harmonin S homeolog): implicated via orthology, IEA based on USH1C (Hsa)

Disease: Usher syndrome type 1C
An Usher syndrome type 1 that has material basis in homozygous or compound heterozygous mutation in the USH1C gene on chromosome 11p15.
Identifier: DOID:0110830
Synonyms: USH1C; Usher syndrome, Acadian variety; Usher syndrome type I Acadian variety; Usher syndrome type IC
Parent terms: is a Usher syndrome type 1
